Organism: Homo sapiens
Source: Human Reference Atlas ASCT+B tables
Organ: knee
References: https://doi.org/10.1136/ard-2022-223227

Gene markers (3):
- PRG4 (proteoglycan 4)
- CTHRC1 (collagen triple helix repeat containing 1)
- IGFBP5 (insulin like growth factor binding protein 5)

Cell type: Fibrocartilage Chondrocyte 2, knee
Located in: Articular Cartilage of femur
